Organism: Drosophila melanogaster
Source: FlyEnrichr library GO Biological Process GeneRIF Predicted zscore
Set type: genes predicted for the term from their co-expression with genes already linked to it

Genes (111):
Doc3, noc, Antp, CtBP, dally, hth, sala, Inx3, Fas3, Ama, rols, Toll-7, Gli, dan, Su(var)3-9, ogre, mth, nkd, Brd, ec, HnRNP-K, Nrx-IV, tkv, numb, Psi,
Lrt, N, Egfr, grn, Septin5, heph, Tollo, hbs, gbb, Doc2, kuk, Eogt, jing, en, mav, sn, exd, mirr, tup, Doc1, Lac, ed, nub, NetA, dpp,
odd, tld, wls, crb, esn, Cep135, wntD, Utx, ara, kkv, salm, Hel25E, CBP, vari, danr, hh, bowl, sas, sinu, Wnt5, Nrg, 18w, eyg, spo, grh,
Dcp-1, ft, fj, ab, tgo, Delta, shg, MED24, Ser, sog, bou, fz2, fz, Inx2, Dll, gsb, ds, Dad, robo2, mid, ihog, hid, smo, net, emc,
wg, dlp, drl, TBPH, ci, trn, ptc, rump, uif, Cad99C, Dlish

Set: positive regulation of epithelial cell differentiation (GO:0030858)
